Kinase: SIK2 (salt inducible kinase 2)
Species: Homo sapiens
Database: KEA3, PhosD.All library
Content: substrates predicted by PhosD

Predicted substrates (12):
AKT1 BCR CDK5R1 CRTC2 CYTH2 CYTH3 GRB10 GRB14 IRS1 PDPK1 ROCK1 SHC1
